# C11orf58

Organism: Homo sapiens
Source: miEAA, NPInter mature

microRNAs (56):
hsa-miR-1252-5p, hsa-miR-1296-5p, hsa-miR-136-3p, hsa-miR-143-3p, hsa-miR-144-3p, hsa-miR-155-3p, hsa-miR-16-1-3p, hsa-miR-183-3p, hsa-miR-186-3p, hsa-miR-1910-5p, hsa-miR-202-3p, hsa-miR-2054, hsa-miR-208a-3p, hsa-miR-208b-3p, hsa-miR-216a-3p, hsa-miR-27a-3p, hsa-miR-27b-3p, hsa-miR-2861, hsa-miR-300, hsa-miR-301a-3p, hsa-miR-3142, hsa-miR-3163, hsa-miR-33a-3p, hsa-miR-33b-3p, hsa-miR-342-3p,
hsa-miR-369-3p, hsa-miR-374a-3p, hsa-miR-374b-3p, hsa-miR-374c-5p, hsa-miR-378a-3p, hsa-miR-378b, hsa-miR-378c, hsa-miR-378d, hsa-miR-378e, hsa-miR-378f, hsa-miR-378h, hsa-miR-378i, hsa-miR-381-3p, hsa-miR-409-5p, hsa-miR-410-3p, hsa-miR-422a, hsa-miR-4274, hsa-miR-454-3p, hsa-miR-4770, hsa-miR-494-3p, hsa-miR-504-5p, hsa-miR-520d-3p, hsa-miR-524-3p, hsa-miR-543, hsa-miR-548c-3p,
hsa-miR-548u, hsa-miR-6088, hsa-miR-655-3p, hsa-miR-758-3p, hsa-miR-769-3p, hsa-miR-944
